Organism: Danio rerio
Source: ZFIN single-gene phenotypes, by affected structure or process
Aspect: molecular function

Genes whose perturbation gives this phenotype (1):
- dnase2 (deoxyribonuclease 2, lysosomal): (decreased process quality) dnase2<nii3/nii3> ZDB-PUB-210527-2

Phenotype: DNA-(apurinic or apyrimidinic site) endonuclease activity
Catalysis of the cleavage of the C-O-P bond in the AP site created when DNA glycosylase removes a damaged base, involved in the DNA base excision repair pathway (BER).
Identifier: GO:0003906
Synonyms: abasic deoxyendoribonuclease activity; AP deoxyendoribonuclease activity; apurinic deoxyendoribonuclease activity; apurinic/apyrimidinic endodeoxyribonuclease activity; apyrimidinic deoxyendoribonuclease activity; deoxyribonuclease (apurinic or apyrimidinic) activity
Parent terms: is a DNA endonuclease activity
